Organism: Homo sapiens
Source: ChEA3 tissue library, adipose
Content: genes co-expressed with the factor in samples of this tissue

Co-expressed genes (300):
MYCT1, EMCN, CYYR1, ERG, AIF1L, ADGRL4, JAM2, GIMAP8, GIMAP6, C1orf115, ANKRD29, CD300LG, TM4SF18, NOSTRIN, DIPK2B, KL, SPARCL1, S1PR1, LDB2, LPAR6, FLI1, PECAM1, GPR160, PALMD, TSPAN12,
TNFSF10, CA4, PARM1, LMO2, CD34, SH3BGRL2, ECSCR, ADGRF5, CARD8, CDH5, SLC60A1, SHE, TEK, DSG2, ITM2A, MT-CO1, ZNF204P, ESAM, SOX7, ALDH2, MT-ND1, CALM1, SV2B, NDRG2, KDR,
EIF4E3, MT-ND4, MFNG, EFNA1, MT-ND2, EFCAB14, MTUS1, MMRN2, CCL14, CLIC2, ENPP4, HLA-E, C6orf141, CLEC1A, PRKCH, N4BP2L1, LRRC70, RBP7, FAM124B, MEOX1, MYZAP, GPRC5B, MT-CYB, HSD17B13, CLEC14A,
ABLIM3, A2M, TMEM273, NEK3, GIMAP7, GPIHBP1, FLT1, RASSF3, GNAI1, GIMAP5, KLF8, CAT, CCDC85A, ECM2, GNG11, GPC3, GIPC2, TMEM50B, RBM17, HEY1, BTNL9, TMEM150C, TAL1, STAT5B, CAPN11,
FOXO4, CCDC178, EZH1, ABLIM1, VIP, LNX1, BCL6B, SCN4B, CD93, CTD-2224J9.8, DPY19L2, TDRP, RHOJ, GIMAP1, NIPSNAP3B, APLNR, CEP68, SUN1, APOL3, PHF10, ENPEP, AFDN, MBD2, SUCNR1, CBX7,
ARHGEF7, RRAGD, RGS5, MT-ATP6, GIMAP4, KLHL3, MYLIP, KLF11, DDHD2, POLI, ARHGEF15, RAPGEF5, NEURL1B, MT-ND6, SLC25A27, HHEX, SORBS1, OR51E1, SNX1, LGALS8, LRRC8C, RP11-693N9.2, NMNAT3, AQP7, ZBTB14,
MARK1, MAOB, PDGFB, ARGLU1, GOLGA8J, KAT2B, PDE2A, FGD5, ZMAT1, EPB41L2, PCMTD2, ITGB1BP1, STX7, F8, MFSD6, AMY2B, TSPAN18, PKP4, PTPRB, TMEM37, EPAS1, EPHX2, HNMT, CNTNAP3B, CCDC82,
MTURN, ROBO4, TMC7, NSMCE4A, NPY5R, GIMAP2, PCDH12, OGA, PGM5, UPF3A, MT-ND5, IGIP, AQP1, PIK3CB, GNAL, H2AZ2, SELENOP, GLYAT, BHMT2, LRATD2, PYGL, ICAM2, NR1D2, LRCH1, MT-CO3,
TNN, RGS22, GIPC3, ITGA1, MYO5C, ST6GALNAC1, CD46, GMFG, BHLHE41, ANXA3, CRY2, FAM107B, IL33, BCAP29, GYG2, BCL2L2, SNN, NTRK2, NOVA1, DSC2, UBA2, CAV1, OSBPL1A, HNRNPH3, KCNIP2,
ANAPC16, CRYGS, RNF180, PLSCR4, RABL3, ECRG4, AP000445.1, PREX2, ANKRD10, NHLRC3, PCDHB4, RIMKLB, CREBL2, TBC1D15, HMGB1, USP4, YTHDC1, GNAQ, PRKAR2B, ARHGAP42, PMEPA1, RAMP2, ZNF662, PCDHB15, CASP10,
PDE9A, LAMA3, GUCY1B1, CRHBP, TMCC3, TRIB2, SCN11A, PRPF3, DMTN, FAXDC2, PLAAT3, ETS1, ST6GAL1, GLCCI1, TCF4, DDX42, TSR2, SEC14L1, COL25A1, FAM13C, HMGB3P10, RCOR3, KLHL14, UACA, FRA10AC1,
LUC7L3, ACSS3, CHRDL1, CTNNBIP1, CADM2, TXNIP, DYNC1LI2, AIDA, CIDEB, PKP1, FRY, CTNND1, SAP30L, RBM6, PTPN18, IRAG2, LMBRD1, ITM2B, RNF38, CD200, ADAM22, LHFPL6, CD36, SOCS2, VTI1B

Transcription factor: MEOX2 (mesenchyme homeobox 2)
